Microbody
Homo sapiens, Harmonizome dataset COMPARTMENTS Curated Protein Localization Evidence Scores 2025

Cytoplasmic organelles, spherical or oval in shape, that are bounded by a single membrane and contain oxidative enzymes, especially those utilizing hydrogen peroxide (H2O2). (Gene Ontology, GO_0042579)

Link: http://amigo.geneontology.org/amigo/term/GO:0042579
Set type: cellular component
Association: protein-cellular component associations by integrating evidence from manual literature curation
Measurement: association by literature curation

Genes (131):
PEX10, ATM, ABCD1, PEX3, PEX11B, PEX11A, ACOT8, RAB8B, SLC27A2, PEX6, VIM, DAO, MAVS, DNM1L, AOC1, PEX16, FDPS, MFF, KCNIP4, LACC1, PEX26, PMVK, HMGCR, PEX13, CD33,
PRDX5, PEX12, HSDL2, PNPLA8, MARF1, HAO2, TRIM37, SOD1, IDI1, FIS1, PXMP2, VWA8, DEPP1, ATAD1, MUL1, PEX11G, HAO1, IDI2, MPV17L, AGXT, NANOS2, RIDA, FABP1, PEX14, PTGR3,
EHHADH, HMGCL, DDO, PLAAT3, GLYAT, IMPDH2, IDH1, CRYM, MVK, FAR1, ECI2, CNOT1, SLC25A17, GRHPR, PEX7, PEX2, GSTK1, PJVK, ACOT2, ACOT4, ACOT6, PEX5, SYCP2, CRAT, MGAT4A,
FAR2, PECR, ACOX3, ACOX1, ACBD5, ACAA1, MGST1, MPV17, DHRS7B, GNPAT, PAOX, ACOX2, PXMP4, ECH1, SYT7, PHYH, AGPS, ALDH3A2, KRTAP11-1, GDAP1, TYSND1, TMEM135, HSD17B4, PXT1, USP30,
MAP2K2, PIPOX, TTC1, NUDT12, NUDT19, BAAT, CROT, NUDT7, EPHX2, PEX19, ZNF260, DHRS4, AMACR, SZT2, ABCD3, TKT, NBR1, LONP2, ACAD11, ABCD2, CCDC33, PEX5L, ISOC1, DECR2, NUDT17,
ABCD4, PIK3C3, IDE, DHRS4L2, ACOXL, MLYCD
